Angiogenin (ANG)
Therapeutic Target Database, literature-reported target

Gene: ANG
Synonyms: Ribonuclease 5; RNase 5; RNASE5
Class: Endoribonucleases
EC number: EC 3.1.27.-
Function: Stimulates ribosomal RNA synthesis including that containing the initiation site sequences of 45S rRNA. Cleaves tRNA within anticodon loops to produce tRNA-derived stress-induced fragments (tiRNAs) which inhibit protein synthesis and triggers the assembly of stress granules (SGs). Angiogenin induces vascularization of normal and malignant tissues. Angiogenic activity is regulated by interaction with RNH1 in vivo. Binds to actin on the surface of endothelial cells; once bound, angiogenin is endocytosed and translocated to the nucleus.

Drugs by highest clinical status
Investigative: Pyroglutamic Acid (inhibitor); Pyrophosphate 2- (inhibitor)
